CLOBETASOL PROPIONATE
Homo sapiens, DSigDB

Evidence: text mining of abstracts

Genes named with it (1):
- IL27 (interleukin 27): PMID 23825622, 23825622, 23825622, 24286371, 24286371, 24286371
